MUSCULAR DYSTROPHY-DYSTROGLYCANOPATHY (CONGENITAL WITH MENTAL RETARDATION), TYPE B, 14
Homo sapiens, DisGeNET, all sources

UMLS: C3809221
Class: Disease or Syndrome

Score 0.3 or more (1):
- GMPPB (GDP-mannose pyrophosphorylase B)

Score 0.1 to 0.3 (6):
FKTN, LARGE1, POMT1, B4GAT1, POMGNT1, FKRP
